# mRNA 5'-splice site recognition

Organism: Xenopus tropicalis
Source: Gene Ontology annotations
Aspect: biological process
Evidence codes: IBA biological aspect of ancestor; IEA electronic annotation

Recognition of the intron 5'-splice site by components of the assembling spliceosome.

Genes annotated directly (4):
- prpf39 (pre-mRNA processing factor 39): involved in, IBA
- prpf39.2 (PRP39 pre-mRNA processing factor 39 homolog, gene 2): involved in, IBA
- sfswap (splicing factor SWAP): involved in, IBA
- snrpc (small nuclear ribonucleoprotein polypeptide C): acts upstream of or within, IEA

Identifier: GO:0000395
Synonyms: nuclear mRNA 5' splice site recognition; nuclear mRNA 5'-splice site recognition
Parent terms: is a mRNA splice site recognition; part of mRNA cis splicing, via spliceosome
